Therapeutic Target Database, literature-reported target

Drugs by highest clinical status
Investigative: naringin (inhibitor); [3H]estrone-3-sulphate (modulator)

Function: Mediates the Na(+)-independent transport of organic anions such as sulfobromophthalein (BSP) and conjugated (taurocholate) and unconjugated (cholate) bile acids (By similarity). Selectively inhibited by the grapefruit juice component naringin.
Synonyms: Solute carrier organic anion transporter family member 1A2; Solute carrier family 21 member 3; SLC21A3; Organic anion-transporting polypeptide 1; OATP1A2; OATP-A; OATP-1; OATP
Gene: SLCO1A2
Target: Sodium-independent organic anion transporter (SLCO1A2)
